Organism: Homo sapiens
Source: DisGeNET, all sources
Class: Congenital Abnormality

Score 0.3 or more (6):
BMS1, ITGB4, PLEC, DLL4, RHOA, GJB6

Score 0.1 to 0.3 (28):
NOTCH1, DOCK6, COL7A1, TFAP2A, ARHGAP31, KCTD1, EOGT, ACACA, ATP6V1B2, ATRX, COL17A1, COX7B, CTNNB1, DSP, GLI3, HSPA9, IGF2, RBPJ, ITGA6, KRAS, LAMA3, LAMB3, LAMC2, MYB, NFIB,
TAF1, TP53, B9D1

Score below 0.1, mostly text-mined (359):
EGFR, KIT, MYBL1, MIR483, PRKAB1, PRKAA1, PRKAA2, CDKN2A, ERBB2, IGF1, NR5A1, IGF1R, CXCR4, ACACB, CCND1, BCL2A1, RUNX3, ELAVL2, ESR1, HTC2, SOX10, VEGFA, ZNRF3, LOC110806263, APC,
BRCA1, ERCC1, MTOR, HIF1A, MC2R, MDM2, PGR, PIK3CA, POMC, SST, TERT, TWIST1, VIM, ZEB2, SLC12A7, RASSF1, SERPINA3, ACTG1, ACTG2, JAG1, XIAP, AQP1, ATM, BCL2, BUB1B,
CDK2, CYP19A1, ESRRA, EZH2, FABP7, FOXM1, FOXO1, FN1, GNAS, HSP90AA1, IL6, INHA, STMN1, SMAD4, MEN1, MET, MRC1, MSH2, PECAM1, ABCB1, PIK3CB, PIM1, PIK3CD, PIK3CG, PPARG,
PRKAR1A, MAPK8, PTEN, RARRES2, SKP2, SLC2A1, SMARCA2, FSCN1, SOX2, STK11, TOP2A, TYMS, VAV2, GEMIN2, BECN1, PROM1, SCAF11, PTTG1, NHERF2, LONP1, FHL5, ACOT7, SMUG1, BBC3, DKK3,
CD274, ARMC5, ACTBL2, MALAT1, MIR139, MIR184, MIR195, MIR210, POTEKP, MIR335, MIR497, MIR503, POTEM, SCARNA22, ACADVL, ASIC2, ADK, AGT, AKT1, ALCAM, ALOX15B, BIRC2, BIRC3, AQP3, ARSA,
BARD1, BCL9, HCN2, BNIP3, BRCA2, CAD, CASP3, CCNB1, CD14, CD36, CD44, CDA, CDK1, CDH1, CDKN1B, CGA, CP, CREBBP, CRH, VCAN, CTBS, CTLA4, CYP11B1, CYP17A1, DAPK1,
DDT, DECR1, TIMM8A, DHCR24, SARDH, DNAH8, E2F1, EGF, EIF4E, EIF4EBP1, CTTN, EN1, EPHB2, ETV6, FCGR1A, FCGR1BP, FGFR1, FGFR3, FOXO3, FOLH1, FOS, FOSB, GAA, GATA6, GCG,
GFAP, GHSR, GLP1R, SFN, GPX4, GRIN2B, NR3C1, GSTP1, GUSB, HDC, HGF, HLA-G, HSD17B4, HSPD1, ID1, IFI27, IFNB1, IGF2R, IL2, CXCL8, IL13, ITGAV, JUN, JUNB, JUND,
KIF22, KRT15, LHCGR, EPCAM, MARCKS, MCAM, MGMT, KMT2A, MMP9, MT-CO2, MUC1, MYC, NAGA, NAGLU, NOS1, NOS2, NUMA1, PA2G4, PCNA, PLAG1, PMAIP1, PRKACA, PRKD1, MAPK1, PSMD9,
PTGS2, PTK7, PTPRC, NECTIN1, RASGRF1, RPS6KB1, RRM1, RRM2, S100A1, S100B, SCN7A, SDHB, SFPQ, SGTA, SMARCA1, SOAT1, SORD, SOS1, SOX4, SPN, SPP1, SRC, STAR, STAT3, SULT2A1,
TBX1, TCF21, TFAP2C, TGFA, TLR4, TSC1, UBC, KDM6A, VEGFC, SF1, GHS, NR4A3, MLRL, AXIN1, AXIN2, PPM1D, DGKZ, NCOA1, SPHK1, BCL10, DDX23, MED27, PCYT1B, APOBEC3B, PCLAF,
MELK, AKT3, UBA2, GLYAT, ZNRD2, DCTN6, LILRB1, SDS, HRH3, MMRN1, SPEN, TBC1D9, NNT, LY96, PELP1, B3GAT1, MAT2B, OBP2A, SLC40A1, NEUROG3, PDE11A, TMED7, LEF1, SIRT6, NBAS,
DCUN1D1, PBK, DIABLO, ACKR3, NDRG2, GAS5, NDRG4, PINK1, BIRC7, CORO7, LIN28A, EHMT1, PDCD1LG2, SESN2, KREMEN1, MINDY4, MAML2, FATE1, ZNF160, MRAP2, AZIN2, TXNRD3, TWIST2, AMER1, KCTD11,
SKA1, HMSD, GADL1, CYP26C1, TICAM2, SBSN, MIRLET7D, MIR150, MIR155, MIR183, MIR205, MIR21, MIR214, MIR222, MIR34A, MIR17HG, MIR431, MIR511, SNORA21, UCA1, SCARNA4, SNORA51, MIR675, ZGLP1, FCGR1CP,
PRINS, ARHGAP31, MIR1275, MIR1202, TMED7-TICAM2, MYB-AS1, MTCO2P12, H3P23, H3P10

Disease: Aplasia Cutis Congenita
UMLS: C0282160
